GO term: positive regulation of dendrite development
Species: Bos taurus
Database: Gene Ontology annotations
Description: Any process that activates or increases the frequency, rate or extent of dendrite development.
Identifier: GO:1900006
Parent terms: is a positive regulation of neuron projection development; is a regulation of dendrite development; is a positive regulation of developmental process
Regulates: positively regulates dendrite development
Aspect: biological process
Evidence codes: IBA biological aspect of ancestor; IEA electronic annotation; ISS sequence or structural similarity

Genes annotated directly (2):
- PTN (pleiotrophin): involved in, ISS
- PACSIN1 (protein kinase C and casein kinase substrate in neurons 1): involved in, IBA

Genes annotated directly: involved in, IEA (5):
ALK, BMP5, BMP7, COBL, DAB2IP
